Gene set: Nucleus incertus
Species: Mus musculus
Database: Enrichr library Allen Brain Atlas
Set type: genes expressed above or below the brain average in a brain structure
Resource: http://www.brain-map.org/

Up-regulated or higher (398):
Gp1bb, Igdcc3, Ace, Dnai3, Tff3, Armc2, Pggt1b, Wrap53, Prr18, Dach1, Lctl, Trip13, Vcam1, Crip3, Gabrq, Krt16, Tmem205, Rida, Chdh, Cdh5, Idh1, Spata24, Dync2h1, Ak7, Abcb8,
Zscan29, Tsc1, Pcp2, C9ORF64, Oxa1l, Slc24a5, Bcam, Tfap2e, Tmem120a, Snrpd3, Cldn1, Minpp1, Cdhr4, Fan1, Pcdh9, Mab21l1, Pbx3, Cd82, Dsc2, Vwa3a, Prkra, Oca2, Tspan32, Fgd5, Tcn2,
Atp13a5, Odad1, OR4C45, Ergic1, P2ry14, Gng5, Sycp2, Tph2, Fam13c, Ift70b, Gltpd2, Rgs5, Nhlh2, Ccl28, Loxl1, Myh7, Slc22a3, Mrpl35, Micos10, Mep1a, Rec8, Terf2, Ascc1, Rrm1, Crisp1,
Elf4, Dgat1, Snx32, TAZ, Aqp1, ADH1C, Cenpp, Hsd17b12, Lhx4, Cog5, Gpr149, Grk2, Vsig10, Sod3, Ghrl, Gpn3, Tpo, Allc, Sema3b, Emx2, Pgm3, Lcn9, Mapk15, Tspan6, Trpm3,
Col11a1, Irx4, Sema6c, Efs, Tab3, Scrib, Cd3e, Ucn, Atg2b, Alox12, Zfyve16, Slc18a2, Arv1, Myom3, Syt4, Gpx2, Iqck, Ece2, Snx6, Rad9b, Pygo1, Polr3k, Npm3, Tmem232, Fstl5,
Lrrc46, Drc11, Zbtb2, Chsy1, Sncg, Limd1, Pamr1, Sv2c, Utp15, Cdh8, Kcnj13, Ctrl, Chrna5, Hoxb13, Ghrh, Pax7, Foxa3, Tgfbr1, Cab39l, Antkmt, Crat, Zfx, Frmd4a, Itgad, Nmb,
Slc17a8, Usp19, S1pr3, Pdlim2, Rpgrip1l, Gprc5c, Pank4, Foxj1, Cndp1, Tcta, Saxo4, Avpr2, Ripk1, Slc28a3, Pbxip1, Acad8, Gys2, LOC100505767, Nufip1, Lax1, Srsf9, Oas1b, Slc2a1, Bpifb2, Mccc1,
Cobll1, Pcdhga3, Idh2, Bcl9, Gpr62, Gfra3, Cpap, Polh, Vat1l, Hyou1, Tgif1, C19ORF44, Kif26a, C4ORF17, Igfbp2, Hephl1, Atad3a, St6galnac2, Phkb, Parp4, Pkd2l1, Il4ra, Egflam, Lrrc36, Cyp2e1,
Sox5, Ptger1, Rnf111, Plin2, Nbeal2, Lamp3, Osbpl1a, Kcnk7, Krt84, Igf1, Carmil3, Krt18, Raver1, Snrnp35, Krt17, Gm2a, Gab1, Susd2, Pcdhb11, Inpp5f, Dlec1, Frat2, Cd74, Sst, Gfral,
Tjp3, Spry3, Nr2f6, Slc31a1, Rnh1, Pdcd5, Mthfd2l, Otor, Spag4, Dynlt4, RNASET2, Epgn, Usp54, Oit3, Bloc1s1, Odad2, Maob, Slc4a5, Lhfpl3, Ca14, Spag6, Nup210, Slc25a38, Ly6g5b, Pepd,
Map4k2, Rnd2, Dbh, Decr2, Wdr17, Gabpa, Ebf4, Rel, Htr2c, PTPN20B, Ift88, Eogt, Agbl2, LOC100129924, Mkks, Get1, Ppid, Cdc25c, Aqp4, Or52b4, Sptlc2, Hexd, Or6a2, Acadl, Or52d1,
Fam162a, C1qb, Ap3s2, Parn, Nenf, Fign, Elavl2, Slc6a1, Stard10, Wfdc2, Vit, Msx1, Mybph, Serpinf1, Tmco1, Ybx1, Hnrnpa2b1, Rnf103, Ccdc61, Grm6, TAS2R7, Nol7, Alkbh1, Ppp1r16a, Colgalt1,
Pipox, Nap1l3, Nubp2, Rhoc, Mecom, Ntrk1, Fabp1, Hdac10, Tmem41b, Ankrd24, Elovl6, Corin, Dgkq, SLCO6A1, Tinag, St8sia4, Smpdl3a, RSPH3, Tekt1, Itih3, Nsfl1c, Fgf7, Rab4b, Tmem72, Synj2bp,
Lmo1, Cyp2s1, Dennd2b, Clcn7, Kdm2b, Sgo1, Rragc, Gemin6, Kcp, Eci1, Clcc1, Pdgfrl, Ftmt, Hdac6, Pbld1, Fam76b, Hoxc9, C2ORF40, Spag16, Syt6, Or4n5, Neurl2, Trhde, Eya2, Gjd4,
Or56a3, Rbm4, Prps2, Taf7l, Foxc1, Ttc12, Steap4, Gpr101, C12ORF65, Kdm4d, Clcn5, Sostdc1, Atp8b1, Fam124b, Fgfr3, Folr1, Serpinb7, Abhd2, Ninl, Pdcd6, Mzf1, Vps4b, ZNF275, Ovch2, Prpf40b,
Hapln2, Rag2, Rnf166, Acot8, C9ORF135, Zdbf2, Tspan33, Ltbp3, Insig1, Ccdc125, Erlin2, Otp, Csta1, Cd36, Kifc3, Tmem67, Mepe, Nemp2, Rln3, Tmem204, Agr3, Nek3, Apoe

Down-regulated or lower (424):
A1cf, Aadat, Acer3, Acot12, Adam2, Adamts13, Add3, Alkbh7, Aloxe3, Angptl2, Ankdd1b, Ankrd2, Ankrd7, APOBEC3B, Apoh, Arhgap24, Arhgap30, Arhgef26, Arr3, Asb17, Asrgl1, Atf7ip2, Atp23, Atp6v1b1, Axin2,
Banp, Barhl1, Bcl2l11, Bet1l, C11ORF49, C11ORF54, C14ORF79, C15ORF48, C16ORF93, C17ORF53, C1ORF123, C1qtnf3, C20ORF195, C2ORF47, C7ORF34, C8a, Cabyr, Cpb1, Casr, Cbx2, Ccdc12, Ccdc134, Ccdc154, Ccdc157, Ccdc33,
Ccdc7a, Ccdc86, Ccdc9, Ccnc, Ccne1, Ccr5, Cd28, Cd302, Cd79a, Cdc20, Cdca5, Cdk20, Cdkl3, Cdx1, Ceacam19, Cep152, Cep290, Cftr, Cgrrf1, Chrng, Cidec, Clhc1, Col7a1, Cpt1b, Crabp2,
Crem, Cryba1, Crygc, Cryz, Cstf2t, Cwc15, Cwc27, Cwf19l1, Cxcl13, CXORF56, Cyp39a1, CYP4A22, Dbf4, Dctpp1, Ddx46, Dele1, Derl2, Dhx32, Dkkl1, Dmrt1, Dnai2, Dusp4, Egln2, Egln3, Eif3m,
Eif4ebp2, Epc2, Ern1, Esrp1, Esrp2, Etv1, Evpl, Exoc3l2, Extl3, F2rl1, Fam110a, Fam20a, Fam32a, Fam89a, Fam98a, Fbln5, Fbxl18, Fbxl20, Fcrl1, Fgf6, Fgg, Fgl2, Fiz1, Fmo2, Fndc7,
Foxi3, Ftsj1, Fzd1, G6pc2, Gabra5, Gbp4, Gdf2, Gdf3, Get4, Gfra4, Gmppb, Gna15, Gnrhr, Golga4, Gpr155, Gpr34, Grhl1, Gsto2, Gtf2e2, Gtsf1l, Guca2b, Guf1, Hacd4, Haus1, Haus7,
Heyl, Hk2, Hoga1, Hormad2, Hoxc8, Hs2st1, Hs3st3a1, Hsd11b2, Hsd17b1, Htr7, Htra4, Hycc2, Icam2, Igf2bp2, Igsf9, Il12a, Il13, Il17b, Il17rd, Il18, Il31ra, Il36b, Il36g, Irf2, Itih1,
Itprip, Jam2, Jrk, Katna1, Kcne5, KIAA2022, Kif11, Kif18b, Klhdc4, Klhl10, Krt1, Krt15, Krt7, Larp7, Lcmt2, Ldb2, Lenep, Limk1, Lipm, LOC728637, Lrg1, Lrrc2, Lrrc40, Lrrc61, Luc7l,
Ly96, Lyl1, Map3k15, Mark3, Mc1r, Mc2r, Mccc2, Mcoln2, Mdfi, Med25, Med26, Mettl4, Mfap2, Mfap3, Mpp3, Mrgprx1, Pip, Mtmr2, Mtx1, Mynn, Nmi, Nags, Nanp, Nans, Nat14,
Neb, Nedd4l, Nek2, Neto2, Neu3, Ninj2, Nlrc3, Nnmt, Noc4l, Nol11, Npas3, Nrap, Nrk, Nsmce4a, Nt5dc2, Nudt13, Nudt9, Nufip2, Nup50, Nxnl1, Obscn, Ogg1, Olah, Or10s1, OR1I1,
OR3A3, Or51f2, Or52b2, OR7C2, Orc6, Osbpl10, Osmr, Oxgr1, Pah, Paqr3, Parp2, Parp9, Pawr, Pcdhb3, Pcdhgb2, Pcdhgb5, Pex7, Pfas, Phf23, Phtf1, Phtf2, Pik3cg, Plek, Plekhf1, Plxnd1,
Polr1b, Polr2h, Polr3f, Popdc1, Pou4f2, Ppef2, Ppil4, Prnd, Prr23a1, Prr5, Prss27, Prss33, Prss37, Tep1, Pxk, Rab17, Rab27a, Rab27b, Rad51c, Ramp1, Rbm12, Rc3h1, Rcn3, Reep6, Rfc4,
Rgmb, Rhebl1, Riiad1, Riok2, Rnase10, Rnaseh2b, Zfp36, Rnf2, Rnps1, Ror1, Rorc, Rpl18a, Rps6kb1, Rrm2, Rwdd4a, Sack1a, Satl1, Sds, Scamp2, Scamp4, Scgb1a1, Scn3a, Sdhaf4, Sec14l3, Sele,
Serinc4, Serpina6, Serpinb2, Sertad2, Sfxn2, Sgca, Sgce, Sh2d4b, Sh3bp2, SI, Sirt6, Sla2, Slc12a4, Slc22a16, Slc23a1, Gda, Slc30a8, Slc33a2, Slc41a2, Slc44a4, Slc50a1, Smc2, Smc4, Smc5, Sost,
Sowahd, Spaca1, Spam1, Spata9, Spem1, Spint1, Spon2, Spp2, Srpk3, St6gal1, Styk1, Svbp, Syngr4, Sypl2, Taf4b, Tbc1d10a, Tbx19, Tbx2, Tert, Tesk2, Tex101, Tgm4, Thbs1, Tia1, Tlcd4,
Tmem160, Tmem161b, Tmem164, Tmem167, Tmem17, Tmem196, Tmem38b, Tmem88, Tnfaip8l1, Tomm40, Tor1b, Trdmt1, Trh, Ttc22, Ttc8, Twf1, Uba7, Ube2q2, Ube2w, Ung, Usp1, Usp15, Usp26, Usp43, Vmo1,
Vrk2, Vsig4, Wdpcp, Wdr19, Wfdc9, Xpo7, Xylb, Yipf4, Yipf7, Ypel1, Zbtb35, Zcchc24, Zdhhc4, Zdhhc6, Zfand2b, Zfp467, Zfp518a, Zhx3, Zic4, Zkscan14, ZNF334, ZNF384, ZNF7, Zpld1
